# primary ciliary dyskinesia 25

Organism: Xenopus tropicalis
Source: Alliance of Genome Resources disease annotations
Evidence codes: IEA electronic annotation

A primary ciliary dyskinesia that is characterized by autosomal recessive inheritance with inner and outer dynein arm defect, recurrent upper and lower airway disease, bronchiectasis, decreased fertility and variable occurence of laterality defects and has material basis in homozygous or compound heterozygous mutation in the DYX1C1 gene on chromosome 15q21.

Associated genes (1):
- dnaaf4 (dynein axonemal assembly factor 4): implicated via orthology, IEA based on DNAAF4 (Hsa), Dnaaf4 (Mmu)

Identifier: DOID:0110615
Synonyms: CILD25; primary ciliary dyskinesia 25, with or without situs inversus
Parent terms: is a primary ciliary dyskinesia
